Disease: peroxisome biogenesis disorder 8A
Species: Xenopus tropicalis
Database: Alliance of Genome Resources disease annotations
Description: A Zellweger syndrome that has material basis in homozygous mutation in the PEX16 gene on chromosome 11p11.
Identifier: DOID:0080483
Synonyms: PBD8A; peroxisome biogenesis disorder 8A (Zellweger)
Parent terms: is a peroxisomal biogenesis disorder; is a Zellweger syndrome
Evidence codes: IEA electronic annotation

Associated genes (1):
- pex16 (peroxisomal biogenesis factor 16): implicated via orthology, IEA based on PEX16 (Hsa), Pex16 (Dme)
